Organism: Mus musculus
Source: miEAA, miRBase Seed family mature

microRNAs (1):
mmu-miR-493-5p

microRNA set: UGUACAU
